PD183283
Homo sapiens, Probes & Drugs

Targets (4):
- ADORA1 (adenosine A1 receptor): cellular pActivity 6.08
- ADORA2A (adenosine A2a receptor): cellular pActivity 7.13
- ADORA2B (adenosine A2b receptor): cellular pActivity 5.96
- ADORA3 (adenosine A3 receptor): cellular pActivity 4.82
